Organism: Homo sapiens
Source: Harmonizome dataset GWASdb SNP-Phenotype Associations
Set type: phenotype
Association: gene-phenotype associations by manual GWAS curation
Measurement: genetic association by data aggregation from genome-wide association and other genetic association studies

Genes (142):
HLA-C, C2, MUC22, TNXB, HCP5, IL12B, NOTCH4, ABHD16A, CCHCR1, TNF, TRAF3IP2, REV3L, LST1, HLA-DOB, LOC285626, MUC21, RNF5, TRIM15, IL13, PSORS1C1, TRIM40, TSBP1, DDR1, KCNH7, TCF19,
MUCL3, MCCD1, TNFAIP3, HCG22, GJB2, CAST, TYK2, NOS2, ZNF816-ZNF321P, FBXL19, STAT2, CSMD1, SPATA2, PRORP, IL23R, RNF114, COG6, OAF, ANO2, TFDP1, THTPA, TSC1, MAGI2, BCL7C, IMPG2,
LOC400655, ANKRD55, LRRN2, ARHGAP31, ACO1, SETD1A, FTO, RYR2, MYLK, EFCAB5, TSPAN18, TMEM273, SOX5, ILF3, SF3A2, TMEM131L, RIGI, TVP23A, MAML2, CD244, CHST8, INSC, LOC440040, STXBP6, CFAP161,
ESPNP, FAM91A1, TGM6, RNF103-CHMP3, EXOC2, YPEL1, PPIL2, ELMO1, MBNL2, MAPK6, ANKRD44, CNTNAP5, VPS13B, ADAMTS6, ITPR1, CTNND2, DZANK1, CDH13, SCG3, IQSEC2, IL1R2, TSEN54, COL4A2, ASL, SLC26A6,
LOC152225, CASP6, ARVCF, PAPSS2, ZNF365, SHLD2, MOB3B, CDH19, CRLS1, COL6A2, LRP1B, HS3ST4, ETV7, ZNF605, GAK, DPF3, LINC01194, AKAP13, CPEB2, FA2H, CEP72, UBE2L3, TCF4, TTLL5, ZC3H12C,
CDH4, TMEM51-AS1, FUT2, CFAP77, SLC20A2, PEMT, ERBB4, SOS2, NTRK2, NFKBIA, CSN3, DDAH1, PTGER3, UBR7, ERAP2, BCL2, ADAMTSL1

Gene set: psoriasis
A common genetically determined, chronic, inflammatory skin disease characterized by rounded erythematous, dry, scaling patches. The lesions have a predilection for nails, scalp, genitalia, extensor surfaces, and the lumbosacral region. Accelerated epidermopoiesis is considered to be the fundamental pathologic feature in psoriasis. (Experimental Factor Ontology, EFO_0000676)
Link: http://jjwanglab.org/gwasdb/gwasdb2/gwasdb2/go_trait/HP:0003765
